GO term: ventricular trabecula myocardium morphogenesis
Species: Homo sapiens
Database: Gene Ontology annotations
Description: The process in which the anatomical structures of the trabecular cardiac ventricle muscle are generated and organized.
Identifier: GO:0003222
Parent terms: is a ventricular cardiac muscle tissue morphogenesis; is a heart trabecula morphogenesis
Aspect: biological process
Evidence codes: IDA direct assay; IEA electronic annotation; ISS sequence or structural similarity

Genes annotated directly (2):
- MED1 (mediator complex subunit 1): involved in, IEA
- NRG1 (neuregulin 1): involved in, IDA PMID:17336907

Genes annotated directly: involved in, ISS; IEA (8):
- BMPR1A (bone morphogenetic protein receptor type 1A)
- TGFBR1 (transforming growth factor beta receptor 1)
- NOTCH1 (notch receptor 1)
- ENG (endoglin)
- TGFB2 (transforming growth factor beta 2)
- RBPJ (recombination signal binding protein for immunoglobulin kappa J region)
- DLL4 (delta like canonical Notch ligand 4)
- FOXH1 (forkhead box H1)
